# regulation of muscle filament sliding speed

Organism: Homo sapiens
Source: Gene Ontology annotations
Aspect: biological process
Evidence codes: IEA electronic annotation; ISS sequence or structural similarity

Any process that modulates the velocity of muscle filament sliding.

Genes annotated directly (1):
- TNNC1 (troponin C1, slow skeletal and cardiac type): involved in, ISS; IEA

Identifier: GO:0032972
Parent terms: is a regulation of muscle filament sliding; is a regulation of biological quality
